# BFR2

Organism: Saccharomyces cerevisiae
Source: Enrichr library PPI Hub Proteins
Set type: proteins that physically interact with the named protein or belong to its complex
Resource: http://amp.pharm.mssm.edu/X2K

Genes (129):
RPL6B, ROK1, DBP8, TSR1, IMP3, RPS9B, UTP21, IMP4, RPS7A, PRC1, ECM16, RRP9, NAN1, NOP1, RPL19A, RPS14B, RPS21A, UTP15, RPS4A, CDC7, RPL4A, UTP20, UTP18, RPS9A, RPS5,
CMS1, UTP13, RPS18A, CBF5, RPL1A, UTP7, RPL13B, RPS22B, RRP12, RPS8A, RPL33A, EMG1, KRE33, BUD21, RPF2, RRP7, SSB2, HRR25, APN1, RPS22A, SGV1, GBP2, HSL1, UTP10, LTV1,
RPS17B, UTP9, MRD1, SSA1, MVD1, HSP42, NOP6, RPL15A, RPL36A, RIO2, RPL16B, ESF1, CKA1, RPS13, DIM1, UTP6, CKA2, HCA4, SSB1, RPP0, ERO1, PWP2, UTP30, RTS1, SRO9,
KRR1, RPS16A, FAF1, RPP2B, CKB1, RPS17A, PKH3, RPS28B, MIF2, SPP382, ENP1, NOB1, PNO1, RPS14A, RPL2A, RPB10, SSN3, RPS20, UTP8, PRE9, NOP58, PFD1, UTP22, RPS25B, RPS3,
FAP7, RPA14, RPL11B, CKB2, LCP5, KRI1, RCL1, RRP5, BMS1, FAS2, SLX9, RPS11A, SSE1, RPS1B, RPS1A, RPL26B, UTP4, NOP56, DIP2, RPL17A, NOC4, PAM18, NOP14, HSP82, ENP2,
MPP10, SOF1, RPS10B, RPS24A
